DOF6 binding targets (part 1 of 2)
Arabidopsis thaliana, Plant Cistrome DAP-seq (O'Malley et al. 2016)

Family: C2C2dof
Product: Dof-type zinc finger DNA-binding family protein
GEO sample: GSM1925183
Assay: DAP-seq on native, methylated leaf genomic DNA
Peaks: 17122
Target rule: peak summit from 1,000 bp upstream to 200 bp downstream of the gene start

Genes with a peak near their start (5908):
AT1G07870, LCR39, AT3G24610, AT5G26848, AT4G25170, FRS4, NHL12, AT3G16940, AT3G12840, AT2G43090, PLDGAMMA1, GOS11, NF-YB8, CCP3, AT1G47497, AT5G47510, GulLO4, AT5G42660, AT2G24990, AT1G72570, AT1G23180, AT5G10235, AT1G03320, IAR4, AT3G54410,
AT3G42780, PKT3, MSRA5, AT1G26680, AT5G12310, CRF6, AT3G48550, AT1G69580, NUDT18, UBC31, AT3G54760, ZAC, AT1G11550, AT3G57930, GID1B, AT2G40820, AT2G05294, CYP722A1, AT4G24090, AT2G45126, RDM1, AT4G39110, RRTF1, MEE55, CERK1,
NEK2, AT5G28520, FUT5, MYB33, AT2G28105, AT3G07090, AT3G26561, AT4G16465, LPP2, AT3G63070, SYP42, AT5G59960, AT4G26470, AT1G20690, CLE14, AT4G28770, AT5G23200, AT1G35350, DDI1, CSLA01, AT3G02840, PHE1, emb1379, AT2G31390, AT3G49350,
AT1G73510, AT3G01490, XIF, AT1G11970, AT3G03880, FUR1, AT1G68935, RCI2A, AT5G05010, MES11, AT1G28090, AT1G22160, UBQ10, AT4G38950, AT3G22070, PP2-A10, AT5G05220, AT1G22980, AT5G16285, AT5G04310, AT3G45160, BES1, AT3G10880, AT1G12380, AT4G20325,
DAD1, MEE44, ATG8E, BAS1, AT5G43755, AT2G48020, AT4G19150, AT1G67790, GAE4, CNGC15, AT3G58770, AT5G25050, AT1G15450, GGT2, AT2G30650, MIR159a, AT5G26800, AT4G30630, AT3G01710, LSM6A, AT3G14260, ACA2, AT3G18773, AT1G28305, JAZ11,
AT3G45248, AT4G32360, AT5G58390, HBP1, AT5G38760, XTH8, PIN4, AT3G15300, AT3G27325, WRKY30, HK1, AT2G20950, SPI, TFL1, AT5G63135, ACL, AT1G01305, AT1G78265, EMB3011, AT3G08610, AT1G70250, AT4G10490, LECRKA4.3, CPUORF7, AT1G14460,
AT1G66500, AT4G07786, AT4G37080, AT2G14289, AT1G03050, AT2G15170, AT1G70950, AT3G16220, NGA1, KAT1, AT1G61065, AT5G03830, AT3G62460, AT4G39700, AT5G45120, SDR1, AT3G18640, PELPK2, AT2G38920, PAL3, AT1G62420, SPPL3, MIR172d, AT5G53710, AT5G57330,
AT4G20930, AT1G80220, emb1441, AT5G08520, CSLD2, ACLA-3, RAD4, AT5G47170, EXO70B1, AT1G53780, CIL, AT2G34290, RBP47C, CSN5A, AT1G70810, AT3G15970, AT4G03115, AT1G15430, AT3G59765, AT1G77885, ACS7, AT5G21910, ASE1, RUXF, emb2737,
AT1G57610, AT5G44578, FIO1, AT1G30972, CRK2, CHR38, IDD4, MIR159b, SYTB, UMAMIT45, AT5G40710, PME38, AT4G15670, iqd15, NF-YB12, AT5G42430, AT3G56760, AT2G23520, WRKY65, AT1G23770, AT1G78030, PLR1, AT2G22941, GPP1, XCP2,
AT1G13390, STOMAGEN, AGO5, ARIA, ARF9, AT1G08165, RFL1, AT4G26675, AT4G17350, VAL3, AT5G19900, ELF8, MYB73, AT4G21500, NAC6, SPL15, AT1G73650, TT16, AT1G70270, AT5G44306, AT5G47180, AT5G40980, AT2G33400, BKI1, AT2G24755,
GAE1, DTA4, CLPB2, AT4G16695, AT5G27220, AT4G35730, AT2G32090, LSD1, AT1G56553, KINESIN-13A, AT2G34950, NdhS, CSLA02, AT3G52580, AT5G49410, AT5G41140, AT1G01073, AT1G53163, AT3G59080, AT1G68220, AT5G67350, NLP7, AT1G15240, RR2, AT5G66950,
AT3G53820, AT3G30235, AT3G05905, RBL14, AT1G76360, scpl47, AT1G66173, AT1G23940, AT3G21945, AT3G58290, XYP2, AT3G09380, AT5G03990, scpl28, BCE2, HB-2, AT4G31030, AT1G61730, AT5G38960, MTO3, AT1G64760, AT5G10830, AT2G34540, GATA19, AT4G23340,
IRX15-L, RALFL3, CYCB2;4, AT5G13770, AT4G27980, AT3G56810, AT1G74790, AT3G61825, ACBP1, AT5G14500, AT1G18660, AT4G08990, AT3G43402, XYLT, GLX2-5, AT5G03905, AT5G14970, AT3G07930, AT3G49210, AT2G41330, SRS3, ATDAD1, AT5G11330, AT5G49170, AT3G20200,
AT5G13370, SGR5, AT2G28810, AT1G06475, AT1G76870, GRP-3, AT3G54780, AT3G30391, AT1G02360, AT1G16680, AT5G64342, NAC045, DCL3, NCBP, GATA23, MIR395f, AT3G23300, CCB1, MLP423, AT5G47790, AT1G07520, AT1G18810, ELO1, RTFL10, AT5G41100,
GUS2, AT2G01410, DBP1, HB32, AT2G17540, SHM7, AT3G02340, AT1G63830, ARO4, AT5G33330, CVP2, AT5G05650, AT2G25312, AT1G17340, PROT2, GXMT1, AT1G80640, AT1G66480, AT1G61890, AT1G03457, AT1G11960, DDF1, AT2G32885, BPM2, bZIP1,
AT1G50830, LKP2, LTI30, AT4G06583, AT2G17650, AT2G19572, AT3G30345, AT2G32110, AT1G45010, ATARD2, CYP86A4, TT12, AT1G24577, AT3G21140, PUM11, OEP7, APS3, AT5G07710, AT5G56040, AT4G27810, AT4G23720, MPC, MSL5, AT2G16020, HHP2,
PYL13, AT1G24330, TRM12, MC8, UCC2, AT4G09950, AT5G42203, RMA2, SK4, AT3G51632, bZIP, AT3G49307, AT1G67530, AT3G01960, AT2G32520, AT1G64840, NdhU, AT5G46560, AT5G51270, MIR396b, AT5G49665, AT3G13770, AT4G03020, VIK, AT3G03510,
UGT78D3, AT1G35150, AT1G62170, AT1G04290, AT1G13670, AT3G16560, MIR426, AT4G19830, PDV2, HMA5, ZIGA4, VAMP721, AT3G07568, GLR2.2, AT3G02290, AT3G13980, AT2G30362, AT5G15845, AT4G39235, CPR1, AT3G14840, AT5G66710, AT4G02800, AT1G66060, PLDDELTA,
BRIZ1, AT1G20530, PGP1, MGP1, MGL, NTMC2T6.2, AT4G01880, QWRF2, AT2G40390, AT4G24565, CRLK2, AT1G25230, AT1G06840, OVA5, AT5G60470, AT3G22620, CYP98A9, GLC, AT5G50915, AT4G09040, AT3G59590, AT4G20800, PR-1-LIKE, AT3G17080, ABCG25,
OBP3, WRKY15, AT5G51880, PUB43, LUP1, AT3G47910, MAC3A, AT1G28395, AT4G23520, AT5G53020, AT3G05600, UGT78D1, AT1G48510, ABA4, AT4G08176, AT2G04495, PLL1, GSL1, GSH1, AHP3, MIR166e, AT1G66860, AT5G27530, AT3G44220, AT1G05060,
AT3G42160, GLP6, IBR5, AT4G24710, AT2G31490, MEE21, AT1G64920, SUS6, AT1G50020, AT1G76954, AT5G44220, AT1G77122, IAA29, LEW1, APG7, AT1G15757, APL4, AT1G16650, PAP1, AT2G45360, AT3G19070, AT2G30115, AT5G35960, FOLB2, PIN6,
UTR2, AT4G09070, RAD23A, AT5G61530, AT5G23170, AT2G14900, WRKY18, AT1G32928, AT3G27040, CRN, AT1G73110, AT3G46990, STP4, HSP81-3, PUM13, AT1G08125, CRF4, AT2G44120, AT1G05675, SDG11, AT4G08160, AT5G57010, AT4G11950, AT4G26830, GATL2,
AT5G02940, BSMT1, RKP, GSTU20, AT2G21670, AT1G62690, AT1G13630, AT1G61240, AT2G07042, AT2G18920, RR12, AT3G05470, AT5G10970, AT5G47150, TIM50, AT5G16870, NF-YA6, IAGLU, PYL7, WRKY8, AT1G70030, AT3G54830, DTA2, AT5G60142, chr31,
AT2G27680, RHD6, AGL28, AT1G50325, HCHIB, AT5G16230, AT3G12030, AT1G03746, TIC21, AT2G46580, CYP86B1, AT2G19710, AT5G09800, GATA9, AT1G51730, IIL1, AT1G15850, AT3G60700, AT3G09085, HA11, AT1G78730, EMB1030, E2F3, AT3G28580, AT3G52900,
AT3G07540, AT5G63640, AGO10, AT3G02330, AT3G03456, SOL1, AT5G08670, AT2G24300, XTH11, ZFP4, AT3G51075, TRM6, CDKB2;1, XYL4, AT1G75295, PDLP1, AT2G32795, NAS4, AT1G53980, AT2G45340, MT2B, POLD4, AT4G12405, AT5G40860, GSTL3,
AT3G61670, MIR163, LRL1, AT2G26860, TGG1, PLIM2b, DGK3, BSK5, AT1G61230, AT3G04600, RABA1f, AT2G33840, AT2G16881, AT3G15356, AT5G16610, AT3G46700, PTM, AT4G14403, AT2G18180, AT5G45540, NAC064, KLCR2, NAC080, FAP2, AT3G22720,
AT3G43900, VPS35C, AT1G70985, AT3G45400, AT3G03550, AT1G70500, AT1G64700, AT4G32820, PSBTN, AT1G63480, WRKY20, AT2G01010, AT1G16430, AT2G35250, AT4G15061, SRT2, AT2G47250, AT3G11600, EHD1, AT4G33370, MYB119, AT5G22430, AT3G04960, AT4G04630, MUB4,
AT1G08160, EDL3, AT1G10020, NET1C, AT4G26490, AT4G18465, AT2G45060, AT4G39290, AT3G53190, AT2G05420, PCR11, AT1G05740, AT4G27590, C/VIF1, AT1G33790, AT4G10630, MKK6, IDH-VI, PSK4, SHA, AT3G52360, AT3G16230, AT1G72800, AT2G19700, AT4G23380,
AT5G04350, AT1G77700, RLK4, AT4G35725, AT3G17550, UBP23, PARG2, RALFL28, AT3G61660, AT3G50380, AT1G03040, AT5G24250, AT4G11560, AT2G17880, ABCC13, AT3G22030, AT1G48530, AT3G50390, EMB2752, AT1G23050, AT1G13195, DSI-1VOC, AT2G03780, AT5G59070, OFP1,
LCB1, SARD1, AT4G09965, SQS1, AT2G25570, WNK1, AT5G16070, AT4G27595, AT1G10095, AT4G05523, ARF17, AT1G54020, AT4G15420, EMB2217, AT2G04050, UGT75B1, AT1G08315, AT1G45165, CLE45, AT3G05570, MYB60, AT2G01422, CID12, GALS3, AT1G51340,
AT5G60190, AT1G53039, NRAMP2, AT1G57790, AT1G28100, SYTD, AT3G63270, AT3G27400, LYM1, AT1G19480, AT5G50010, NTMC2T6.1, AT1G02060, AT4G13590, AT3G43890, AT1G16635, AT1G49560, AT1G80540, AT3G12345, LHCB2.1, TPS5, AT1G25472, AT1G72960, PERK8, SFR2,
AT4G32330, GDCH, AT5G45310, AT3G02480, NAP, GRP2B, AT4G27585, AT2G42975, PIF3, AT1G29820, AT4G37860, IDD11, AT3G02360, AT1G36942, AT1G20540, AT5G14920, TIR1, AT5G06120, CAP1, AT4G00270, AT3G02500, AT3G63050, AT1G02370, AT3G11930, AT1G34560,
AT4G33740, AT5G13620, AT2G02400, TOC34, AT1G77680, AT3G01870, AT4G35540, AT4G38790, AT4G33140, AT3G25030, AT3G14780, AT2G04070, AT1G61170, AT2G23780, CLE4, HMGB6, AT2G25220, AT1G15860, PMAT1, AT1G74630, AT3G50650, AT3G14250, ROC5, AT2G39260, AT1G62250,
scpl31, AT5G18990, emb2746, AT3G17580, AT1G27750, AT2G24410, SDT, AT1G70150, NKS1, AT3G20920, AT5G65920, AtVEX1, AT1G06149, AT2G25690, AT4G02630, TPR16, PUM3, AT1G77750, JR1, AT1G12190, AT1G79980, AT5G63410, AT5G54210, DL1C, AT3G62900,
MPK17, IQD13, AT3G48440, AT5G08650, AT1G71828, BZIP27, AT5G22210, emb2742, AT4G29680, AT5G44720, AT5G16470, AT4G35720, AT3G13630, AT4G19760, MIR396a, AT3G25233, AT4G04315, SPL10, AT1G73850, AT2G47960, ARI15, RLK, AT3G17410, AT1G32930, AT1G43145,
ADR1-L2, AT3G22100, SFP1, ATCSLC08, ATX1, AT4G37280, AT1G78880, AT4G26790, WOX13, TLP3, AT4G19570, AT2G24040, AT1G70280, AT2G42320, HB1, CRK11, CRR6, AT3G32940, AT1G05320, AT5G44060, AT3G54210, AT4G19460, AT3G56370, AT2G13690, RGF7,
AT1G05805, AT1G77400, PERK1, RHA3B, TBL43, AT4G34588, AT1G05550, AT5G38010, AT4G14342, AT1G29850, UGP1, RHS17, AT1G69290, PLE, BETA-OHASE 1, AT3G27027, RPL, AT1G70130, AT1G07300, RGP1, MKK5, AT1G12000, AT1G66900, ATECP31, AT5G07580,
AT5G14210, TUBG1, BOB1, APS2, PP2-B12, HIS4, BRL1, B ALPHA, AT4G31100, AT4G32870, AT1G77580, AT4G03827, AT2G33793, AT1G69170, AT1G72490, HTA11, AT4G24140, PAP25, AT5G59105, AT3G16010, CIPK15, PBL1, AT1G80520, NDL2, AT1G01840,
AT1G77890, AT1G47670, FH8, AT1G32860, Cand1, MLP328, NF-YA9, AT3G25610, CYP705A21, AT5G23360, AT5G20045, AT2G31810, AT5G50012, AT2G04235, AT1G01390, AT5G07800, AT4G15242, AT4G30790, GAI, AT2G47210, ABCG42, GATA6, AT3G56130, GAD4, AT2G05500,
AT5G05790, AT1G04030, AT3G28690, AT1G70110, SKIP2, WOX14, RTNLB3, OMT1, AT1G47317, RPT6A, RUL1, AT5G46810, AT3G21215, MYB50, AT5G63500, SPC98, AT3G51750, AT4G23390, AT3G24190, AT2G18750, AT1G50380, AT2G41060, AT3G06620, MRLK, AT4G31140,
MIR157a, AT2G26050, AT4G26620, AT1G44740, WIP3, ACR8, AT1G01660, AT3G20030, RVE2, PIF7, IRT2, GATL10, AT3G50810, AT1G74010, AT4G04460, AT2G42030, AT5G67200, FAF1, MSP2, UMAMIT17, AT3G44960, AT1G67590, EMB3006, RPB5E, BZO2H3,
AT3G56540, AT1G07280, AT5G55860, AT3G59750, MAPKKK16, AT4G08570, AT1G50950, DMP1, AT5G46710, SRO3, AT2G36710, CYP71B8, AT2G01720, AT3G54120, UMAMIT21, AT5G12890, AT5G40700, SUVR2, GLTP2, AT3G49650, KNAT7, KIN11, AT5G45740, AT5G47060, AT5G42504,
AT2G44130, HB33, AT3G07510, VAMP725, VEL1, PAD4, AT1G22882, MYB58, AT5G67170, AT2G46308, GASA3, AAE16, AT2G16240, AT5G49690, AT5G41550, AT2G25650, AT1G28080, AT2G20921, AT1G26550, CYP71A25, AT5G11020, AT5G17840, APRL6, AtIPCS2, AT3G56430,
AT1G21740, AT2G20940, AT1G53633, AT3G03730, AT4G38780, AT5G16880, AT3G01810, BMY3, AT1G27200, AT1G13830, NUDX25, AT4G25433, PUP6, BGLU40, SPS3F, BBX13, AT5G38570, AT3G56230, AT4G15140, AT2G22270, AT2G16300, DREB2B, AT4G18220, AT5G40470, AT1G17930,
CCP2, ROPGEF8, LNG1, MKS1, AT1G73610, PWP2, AT1G65810, AT4G17565, AT5G10460, AT5G48420, AGD8, AT5G24680, AT2G24230, MIR395a, AT1G23000, AT5G53990, WOX2, AT3G44760, ADS1, GRP16, AT2G44000, LCR7, AT5G56990, CEL2, CYCP4;1,
CYP72A7, AT3G22580, AT5G17080, AT4G37210, AT3G22940, AT2G24440, AT1G21500, AT1G49050, AT3G09340, PDF2.5, AT3G27809, AFP2, DIR1, EXPA9, PAO2, AT2G35820, AT4G14250, AT4G05620, AGP24, RLP21, FIP1[V], AT2G46100, AT5G18310, AT5G39785, CUC3,
AT3G21810, AT4G05497, AT1G28580, AT3G14860, BZIP53, AT3G62790, MORF9, AT1G27150, AT5G11410, AT2G40720, scpl20, AT2G36500, EMB1865, AT5G19257, MAP65-1, LINC3, AT1G13480, AT3G62050, EGY1, AT2G14288, ICU2, OPT3, NAC032, AT4G25835, emb1427,
AT3G17120, AT1G22170, PFK5, PAB5, AT5G56440, GLU1, WRKY51, AT5G60400, AT1G67325, AT2G26380, pde194, AT2G26230, AT4G18850, AT2G26600, AT5G05657, AT5G16680, CAMBP25, AT5G46300, ARR3, AT4G16807, AT3G50780, AT1G70780, GSTF3, AT3G45390, AT5G48470,
AT1G07700, ARF3, FAS2, AT1G68400, AT1G55170, AT3G32180, AT5G17630, AT1G09640, AT5G39850, CSLB03, MYBC1, emb1997, AT5G16360, AT1G33950, AT1G09645, AT1G09250, AT1G11220, LARP1a, TRFL6, AT5G25590, MIR319a, NDB4, SVR7, AT2G23950, AT5G09630,
AT5G57060, AT5G50801, MIR849, PLA2-ALPHA, AT3G19790, GSTT2, GH3.9, AT5G45000, AT5G32440, AT5G53790, AT4G23770, LCR54, AT1G11940, MMD1, EB1a, AT1G34010, AT1G18415, AT2G20595, PUM7, AT1G49310, AT3G28330, HDG11, DAG1, AT1G48180, TIFY8,
UMAMIT31, AT1G18610, AT4G27870, AT2G24470, CA2, AT5G16567, AT1G78250, AT5G24318, AT5G05530, AT5G62960, NHL25, AT5G19960, TBL1, AT4G22060, UGE1, SERK1, MIR399c, AT1G21528, AT5G14590, AT5G62820, MFDX2, AT1G29310, AT3G03350, AT2G25460, AT3G61790,
AT5G07330, AT1G80140, AtRZ-1b, AGL12, JAZ10, DML1, AT3G22080, XTH14, AT1G75060, AT2G38090, ATPXG2, SNRK2.10, IQD14, VAP27-2, AT1G30320, AT3G17400, THA1, HSFB4, AT5G38212, RRS1, AT3G18930, AT1G47680, AT4G25980, AT4G04200, AT2G30840,
AT3G56480, AT4G27360, AT5G04550, ARLA1C, AXR4, AT4G03010, AT3G25700, AT1G13635, MIR867, AT2G46900, SWEET12, AT1G69060, PSD, AT5G01570, AT3G52330, AT1G05670, AT5G37790, AT5G40620, AT4G23530, AT4G14020, AT5G26770, AT3G24700, AT2G03630, AT4G35335, AT1G63740,
AT5G37840, AT2G25482, BLT, AT1G70040, AT3G61820, AT3G26040, WRKY25, NPGR2, AT5G15260, G6PD4, AT5G25475, AT1G13010, AT3G01750, AT5G18130, AT3G09160, AT4G37180, YSL3, ENODL14, AT1G27220, FQR1, AT5G08180, PXY, AT5G26190, GSTF11, SPX1,
AT1G63080, ECIP1, AT1G60230, HEMG2, AT3G13650, ADCL, AT1G77460, AT5G02580, PRL1, CDF2, AT1G18740, NAC073, MEKK1, AT1G69250, MYB86, AT1G09575, CUC1, AT1G18770, AT3G11405, AT4G23870, PDE345, AT5G03980, WRKY32, SBT4.12, AT5G16286,
AT5G07310, AT4G37250, AT4G23050, DXR, AT2G20625, ROPGEF2, AT5G61400, AT1G80940, AT1G55160, AT5G16700, AT5G10890, CYP81G1, AT5G45720, AT5G66420, NRPD2A, AT1G80630, AT2G43340, AT5G67490, NPG1, bHLH104, LSM3B, AT1G68920, AT5G48385, AT3G43833, NF-YC11,
AT5G61520, AT3G11773, AP2, AT4G16800, AT4G28290, AT5G57860, CLE19, GRF6, AT5G60820, AT5G43910, AT2G26270, AT1G71866, AT5G26620, PIRL1, AT5G20180, AT5G45480, AT5G09445, AT1G77930, GDU4, AT5G38270, AT1G62350, TEL1, AT1G55200, AT2G44430, AT3G06840,
AT3G51710, AT1G80690, AT3G26380, AT4G32600, TAFII59, AT3G13680, ABCG37, AT1G77655, CRY2, ATSERAT3;1, AT1G48400, AT3G59740, AT3G52630, AT3G26590, LPPepsilon1, IMPA-7, CBL10, AT5G44090, AT3G05725, PGR3, AT1G79990, HCF106, AT3G33530, AT2G44930, AT5G62910,
AT4G08460, AT2G19310, SERK5, AT5G61680, AT1G44890, AT3G59460, JMT, AT3G44440, ABCB27, XBAT34, LCR2, ILR1, AT5G35930, AT4G35987, TBL32, FLA13, DGK2, AT5G67120, SAM1, AT2G01990, MIR781a, AT4G29110, RTFL17, AT5G09462, AT4G12840,
AT2G26340, AT5G66607, AT1G30925, ABIL2, AT1G76270, AT4G31740, ANNAT3, CCH, AT3G13180, AT1G51645, WRKY21, AT3G61920, AMT1;2, AT5G01030, AT3G23200, VHA-A2, AT5G15815, LCR16, AT2G14830, WRKY29, AT1G21810, AT1G21520, AT1G24480, AT2G21680, THY-1,
MKK7, AT3G17370, AT4G35380, AT4G12100, AT5G05240, AT2G45434, AT2G22730, UPL5, AT3G48180, AT3G04700, AT2G41980, AT2G31271, TRIP-1, AT1G72175, AT1G50570, AT2G36325, AT4G20040, CLE9, DAC, AT4G29030, ABCC4, SDG29, HDG7, BBX26, AT2G25970,
AT1G12665, AT3G16970, AT3G13990, MYB104, SSL1, AT1G17490, AT1G65710, AT4G01130, ALDH2B4, AT2G28080, CHX9, AT4G13130, PDIL1-5, PI4K GAMMA 4, AT5G53740, AT5G01430, AT3G59415, AT5G55650, AT5G47160, AT2G37190, AGP31, AT3G52870, AT1G16870, AT5G23370, AT1G11210,
AT3G49142, AT4G26950, NIP3;1, AT2G29790, KEA1, AT5G64150, AT1G12080, AT5G67340, AT1G13000, AT1G49200, AT1G44790, DA1, AT4G14301, AT1G70960, E12A11, AT3G58165, AT5G48650, AT3G24250, AT3G22436, AT2G31820, CYP715A1, NAC020, LEP, RKD5, AT1G64180,
AT2G32310, AT5G43535, AT2G15760, DFO, AT3G52610, AT5G28040, MES15, NAC050, AT2G18876, AT5G13181, AT2G26390, PDE340, LCR81, AT3G62010, MYB55, AT3G57072, GONST4, AT2G03822, SUVH5, AT1G17570, AT5G53140, SK 11, AT3G42550, AT3G22970, AT2G03770,
AT5G36200, CYP78A8, AT1G35255, tny, SDG14, AGP9, DREB19, AT4G05260, AT5G07040, AT2G21720, PRK4, AT5G53780, AT4G13450, ERD6, AT3G27329, AT4G06490, ABO5, SWEET4, Tic20-V, AT5G23910, JLO, AT3G12290, AT5G23460, PNP-A, AT3G48060,
BCA3, AT4G38050, AT5G17760, AT5G65000, AT5G06370, AT2G18193, CNGC5, AT5G64950, AT1G45160, AT4G20760, TET5, GAMMA CAL1, MGH3, AT3G01690, AT1G34320, AT4G26280, GLB1, MIR160c, AT5G07322, PBB2, AT1G80620, AT5G05960, AT3G18450, KNATM, AT5G43745,
AT1G71420, AT5G39870, HAE, AT2G37520, SMO2-2, AT3G12870, SP1L4, IQD5, F8H, JAL34, AT1G60640, KP1, AT1G03743, AT1G72790, AT5G24000, AT5G56365, MSL6, AT3G54160, APK3, AT5G24130, AT2G28085, AT5G60580, AT3G15380, WAK4, AT5G22600,
AT4G12830, AT1G21530, NAC101, AT3G26460, AT5G18980, AT2G14160, AT2G26440, AT1G07650, PLP6, EDS16, LOL1, RABA1d, AT3G17800, AT1G69990, SNAP29, ARFB1A, AT4G18630, AT2G40520, AT5G08340, VAM3, AT2G31141, AT3G20395, AT2G14690, PGI1, AT2G47200,
AT3G50505, NPR1, AT1G31319, AT2G44304, PIMT1, AT3G10330, AT1G14686, AT1G20800, AT4G38215, HB-12, RIP1, MEF8, RAP2.2, AT3G49060, RIN4, AT1G16950, AT3G18020, AT5G67090, AT1G76405, AT4G12790, MLO6, AT1G68430, AT2G15830, AT4G18930, SRF7,
OFP17, GRF4, BBX16, AT2G34340, MES7, AT1G15370, RPK1, AT2G26190, AT3G06778, AT3G48230, AT5G03460, LSH7, RCY1, AT5G15950, AT3G52920, AT1G62880, AT2G43018, AKR4C8, TPLATE, AT2G05260, GHR1, AT1G61600, PYL4, AT5G46770, AT3G45230,
AT3G02490, KUP6, AT3G54500, AT2G03932, AT2G38250, EBS3, AT5G24710, AT5G21030, AT5G41750, AT1G73380, AT2G32240, AT3G62970, AT5G14090, AT3G59020, UGD3, AT4G17760, PUM17, AT3G06200, AT5G12320, AT3G62080, AT3G05050, AT1G53790, TGA3, AT2G35733, ROPGEF10,
AT3G16800, CLPP3, AT3G60075, HEMA2, AT5G03435, AT5G22920, AT3G26450, UGT74F1, AIL7, EP3, EXPA14, AT3G16330, AT5G06610, AT4G12890, H2AXA, PSY1R, AT3G44160, AT5G11470, ECT3, AT1G76250, THX, AT1G70740, CML11, AT4G14096, GMII,
MCA1, NAPRT1, AT3G62040, HVA22B, bZIP4, AT2G39950, Fes1A, AT1G18090, AT2G32150, AT2G46380, RRP41, CIB1, AT3G51620, AT5G26280, BRG2, AT3G51870, SKIP5, AT1G79480, AT5G13410, PPX2, AT2G35540, PP2C52, AT5G60650, AT1G52300, bZIP6,
AT3G26020, AT1G78882, AT5G64341, SDS, NF-YA3, DUR, AT1G76190, AT3G45285, AT4G05060, AT2G43530, AT3G57120, GLIP7, AT5G63063, AT5G42320, AT3G42830, AT4G23350, AT3G01325, SRG1, AT1G61370, AT3G44830, EXO70F1, DSEL, AT2G44600, KT1, AT1G04210,
AT2G21920, AT3G10130, AT3G22870, RCAR1, SPL4, APC8, SAC51, AT1G04990, AT2G19796, AT4G29100, IDL1, AT5G55980, AT2G36520, AT3G29050, AT1G03370, AT1G07690, AT2G23360, AT1G48070, SAHH2, AT1G63855, PLDEPSILON, CLPS5, ABCD1, AT2G35360, MIR776,
AT5G63490, AT3G44970, AT5G38790, NIK3, CPK25, AT1G29370, AT5G55507, AT1G50110, AT2G20613, MYB100, REM1, NF-YB11, AT1G25260, AT5G53451, AT5G45973, AT3G14560, AT5G01542, AT5G59360, AT5G05090, AT3G28155, AT3G48275, AT1G30016, AT5G02570, PUM4, STP6,
AT1G69900, AT5G05985, AT2G42690, AT5G10950, RBP-DR1, AT5G62900, AT5G49800, AT4G36520, AT4G12850, AT5G02950, AT1G62070, AT1G55380, AT2G01580, AT2G31110, BUBR1, AT4G13710, AT1G60610, AT3G54390, CKS, MIR398a, EMB2369, AT1G06340, AT1G71170, AT3G52230, WIH3,
AT4G22214, AT5G46070, AT2G43440, FLD, NPC2, TUA1, AT1G07120, mSFC1, AT1G06020, AT2G03180, AT5G37474, AT4G23110, AT1G49420, SCPL19, AT3G57490, AT1G06450, AT4G09880, PSK5, IDD16, TPS2, AT4G32295, AT2G34140, AT2G27505, AT3G26747, AT3G16070,
AT4G35110, AT4G10507, AT3G43220, ATFP8, NRPB3, AT4G05632, AT4G22212, AT2G38970, AT2G16250, AT5G50115, AT5G49260, MYB37, AT2G24880, CCA1, AT1G57775, PID, AGF2, AT1G02290, AT1G76620, GSK1, AT2G28320, AT1G06440, AT1G53430, WRKY41, AT4G11170,
IPP1, PFK7, AT4G33290, AT3G49115, LFY, AT5G54400, AT1G26190, AGL56, AT5G24870, HCF164, CLL2, FBP7, GH9C3, AT5G47540, AGL79, AT5G49320, AT1G67640, AT5G01140, CYCA1;2, AT1G04684, AT5G56100, PECT1, AT2G43480, AT1G11730, AT1G15090,
GA2OX2, AT5G38520, AT1G54450, AT5G17190, AT2G26160, IDD7, AT5G35525, LBD25, AT4G21065, AT3G01060, ZPR1, KCS10, AT5G65687, AT2G40480, AT2G31018, EXPB3, AT5G25410, AT4G37100, AT5G14495, ECT2, AT5G08660, AT4G29050, UGT72E2, CYCB1;4, TCP9,
AT5G49350, MAF1, AT5G01720, CPK1, HON5, AT5G11370, AT2G01210, AT1G07660, AT4G34630, AT1G02150, AT5G40270, PG1, AT4G10480, AT1G52320, JMJ18, AT1G64610, AT3G11680, PDF2.1, AT1G30860, AT5G54980, AT1G21140, WLIM2b, AT4G29640, AT1G19530, AT5G03345,
AT5G16120, AT4G19060, AT1G11160, MIR831, AT2G13900, AT1G07850, AT3G05640, LCR17, AT5G41685, SWEET9, AT2G22460, DCL1, PUB22, AT4G18596, AT2G48030, NOL, ARF23, AHL18, CYP71A13, SDH8, AT3G07320, AT4G18000, AT2G20722, PFA-DSP1, LOG4,
AT5G02435, PHT1;5, AT3G27390, ABC1, ILL1, AT5G67550, PGL5, PTI1-4, PP2-A1, AT1G76380, ROPGEF5, AT5G10580, AT5G17470, AT3G29255, AT3G22022, AT1G05540, AT3G10585, AT5G48175, AT3G22600, AT5G60150, AT4G35850, AT1G09880, AT3G44780, AT2G42190, AT4G16748,
MEE62, AT5G22090, CSLA14, B160, AT1G18850, CYCA2;4, AT2G35970, ATSYTF, AT1G09580, AT5G18600, AGL33, GLU2, AT3G61898, VPS28-1, SHN1, AT1G11030, AT2G19420, AT1G45170, CRT1, AT3G60450, AT4G32105, CSY2, GRF1, PLA-I{gamma}1, AT1G14040,
Hsp81.4, AT3G62140, AT1G68330, AT5G19473, EMB2279, AT5G23890, ZFP8, AT3G14170, AT4G35070, AT1G74510, IREG1, AT2G01220, AT2G34810, AT3G48570, SWEET8, AT4G36550, AT5G15820, EXPA15, BZR1, AGL61, AT2G24700, HMG2, EHB1, AT1G30740, AT3G61010,
AT2G32487, BRL2, AT3G48240, AT3G28250, WIP1, ENDO2, AT2G03810, AT2G19440, AT2G40620, AT3G62400, AT4G29600, AT5G19060, AT5G65650, Pnsl5, AT1G09460, AT2G30220, AT1G07480, AT3G57220, G6PD2, NRT1.9, AT4G18520, PGSIP3, HB20, AT3G44820, AT5G11770,
AT2G43945, AT2G03470, AT1G47765, MIR167a, AT5G49448, AT4G17650, CYP76C5, AT4G24320, EDA16, NTRB, AT4G37022, RTFL6, AT3G56720, AT4G00600, AT3G26760, EDA1, ARO1, LUH, AT2G19360, AT1G12620, AT4G16430, AT2G37650, PAP14, AGD6, AT5G05365,
AT1G09400, EXL2, ARA-2, AT5G17960, IAA15, GALS1, UNE12, AT1G22010, AT2G38420, STP14, AT1G15490, ckl5, AT5G25840, AT1G43910, AT3G20260, GATA26, AT1G69570, AT4G09970, AT5G15948, AT5G25360, AT4G11440, MCM5, LpxD2, UGE2, AT3G44171,
AT1G77060, RLP48, AT5G62080, AT3G23960, AT3G49150, AT1G79170, AT5G54865, EDA14, IDH2, AT2G06562, AT5G23350, AT2G30690, AT5G64735, CYP71A23, AT3G63240, AT1G33680, HL, AT2G26030, AT1G32030, AT1G64620, AT5G18403, AT4G18970, AT1G76290, VIM5, AT1G48670,
AT4G37660, FBH4, CYCA3;4, AT2G18590, AT3G50695, AT3G08660, MYB118, AT1G33475, AT4G13820, AT1G63730, AT2G25130, AT5G39471, AT5G24240, IND, AT5G26710, PUM9, AT3G46300, AT2G21080, AT2G20805, NUDT8, AT2G37900, AT2G22600, AT3G25120, AT2G46640, GT72B1,
DRB4, TLP1, NIP2;1, ITN1, AT5G66500, AT1G24735, AT1G20210, KCS7, AT1G18773, PAG1, HA6, AT5G64343, AT3G16180, AT4G39870, PHT4;2, LUG, CRF12, NAC049, PER4, mtHsc70-1, LAX1, CYP71B7, MAP70-2, AT5G57840, AT2G30990,
A/N-InvB, AT1G05310, AT1G48090, AT3G41979, AT5G07810, AT2G41835, AT1G72140, AT3G25597, SRF1, AT4G10300, AT2G47670, AT2G35280, GSL04, YSL8, AT3G13480, AT3G13000, AT3G59210, IDD1, AT2G31010, AT1G67330, UBP21, AT5G20860, FAF4, SRS5, AT1G53030,
LAC1, AT2G27130, AT5G24010, AT2G22080, AT3G58640, AT1G08760, AT5G52840, AT5G20181, PI, AT4G29790, AT5G01660, AT5G13880, ROPGEF13, AT4G38670, AT3G11880, AT2G45750, GDU6, AT5G14120, MOS11, LCR31, PP2-B10, DELTA-OAT, AT1G72720, AT5G43790, AOC2,
AT5G17850, AT3G47210, AT4G25580, AT5G64780, HGO, ERD10, AT3G06330, AT4G39360, AT5G10278, AT4G08097, AT2G39851, AT3G05858, AT5G55950, AT4G10613, TLP-3, ACA10, DSS1(V), AT1G13485, AT5G06750, ADF4, AGD9, AT1G44020, CYP71B12, KUOX1, AT5G48500,
AT3G17950, AT5G50290, AGP27, AT5G04380, AT5G05420, CDPK9, AT2G01820, FUS5, AT2G30940, FWA, PIP1B, HDG12, AT4G22170, AT1G48210, AT1G30600, AT3G52800, AtMYB103, AT3G06340, CYP96A9, CYCB1;3, AT1G11270, AT1G74545, AT1G02040, PDCB4, AT3G59150,
TCP4, AT3G25795, AT4G17720, emb2731, EMB3144, AT2G32710, MORF1, AT1G71695, AT3G04590, CYP704A2, AT4G39720, PK1B, ROC1, AT3G09505, AT4G33700, IMPA-5, HIT3, ARF10, EIF4A1, AT1G55615, ATMYC1, AT3G03726, SHW1, AT5G63020, NAC097,
AT4G27885, CYCA3;3, TRN1, CAND1, GH9C2, NRT2.3, ELC-Like, SKU5, AT5G48657, AT3G21650, AT5G56560, AT5G10750, AT1G34470, AT5G58120, SP1L2, NRPD1A, LSH3, AT2G26695, AT5G22620, ATSK12, HAC5, ABCB12, AT2G19010, AT5G48465, AT1G51610,
AT3G05975, AT2G23680, AT1G19500, ARR11, AT4G29020, AT1G67800, AT1G62060, C/VIF2, AT1G63820, TBL38, GUT2, AT3G62960, AT1G20670, AT2G29810, AT1G16840, AT3G50120, RLP19, TPR12, Hop1, TPPE, AT5G49470, CCMH, SYN2, AT5G42146, GF14 PHI,
AT4G25330, TPL, ASHH1, ProT3, AT4G29950, AT1G22440, AT2G25430, RD26, AT5G06060, EMB1923, AT5G55100, AT4G18840, CRR42, AT5G63100, AT2G47790, MAP3KA, AT5G51190, AT1G76070, AT5G04780, AT1G06810, AT4G39170, AT3G50340, MIR391, AT2G02880, SCAB1,
AT5G65274, AT5G37740, DUF 10, AT2G23321, AT4G28650, ABCB15, AT1G14010, AT4G39230, AT1G31440, AT2G19582, DIN11, ATH1, AT5G49015, AT2G16230, AT1G67310, AT2G30960, AT5G25030, IAA33, AT3G58720, AT2G16245, WAKL1, AT1G52820, sks11, AT1G72600, LBD15,
NF-YC9, AT4G29035, AT5G17847, FHL, AT1G09510, SBI1, SDE3, AT3G19100, AT5G42830, AT4G02425, AT2G34190, YSL1, ACA11, AT5G02700, FAD2, AT2G31800, AT3G57600, UCP5, AAE18, ATG18D, NCED6, VAMP711, AT1G29380, GH9B18, RLP38,
AT4G39750, AT1G48200, TAS3b, AT5G23760, FZR2, AT1G18382, AT5G60700, PIP5K9, AT5G42690, AT5G52750, AT1G74680, AT3G43960, KNAT3, CSTF77, EMB2763, AT1G30660, AT5G43100, HB30, LBD4, AT3G61310, AT2G38370, AT3G10180, LBO1, HCF153, AT3G16060,
TOPP9, AT2G15730, APO4, CYP702A8, AT5G38170, AT3G12950, DOT5, AT5G54930, AT4G08868, AT5G40530, UGT73B2, AT5G42500, AT5G56050, NAC075, AT1G79030, LPP3, AT1G27250, SYP125, MIR395d, AT1G36920, AT2G01275, AT5G49334, UMAMIT24, LCR15, AT5G12010,
MPK1, AT5G49530, AT3G63450, SK13, HEB1, AT3G07720, AT5G47430, AT1G31940, AT3G17920, CTR1, AT3G50800, AT3G50350, AT1G47278, NAK, AT1G14630, WRKY59, FRA8, RNS3, AT5G02710, HK2, WOX12, AT2G39000, AT1G51805, AT2G02900, AT1G75070,
AGL15, AT5G42720, AT5G65005, AT1G20823, AT3G22550, AT3G49540, AT4G15160, AT5G48800, GS2, LUL4, AT3G16280, UBC30, AT1G04330, FAB1C, AT1G69485, AT1G64580, AT4G27435, AT2G46460, AT5G21900, AT1G09195, AT3G56520, AT5G17980, FUT11, MIR395b, AUR1,
AT1G59453, PDX1.2, AT3G57958, CRCK1, ATG12A, AT1G64300, AT1G73875, SEP2, HB25, EMB3105, AT2G30450, AT3G57940, AT4G17810, AT1G24570, RGL2, PSAG, DFL1, PUM18, AT5G56060, GSO1, AT1G49840, NUDT5, AT4G09500, RABA1i, LPPbeta,
AT1G52695, AT5G58640, AT5G65490, AT4G33440, PAP17, AT3G26560, ATCSA-1, COPT1, HB34, TMK1, MYB59, AT5G22810, AKINBETA1, AT2G13665, AT1G67000, AT1G55475, AT3G10350, AGL62, AT1G19320, NAP1;1, AT2G03931, NADP-ME3, ARK3, AT3G47380, AT2G28755,
NAC044, AT1G63720, AT3G12470, AT3G59580, AT5G02760, AT3G13930, AT4G27220, AT4G13550, AT4G29970, AT1G48745, AT3G47120, AT1G71690, AT5G21090, ROP9, AT2G47390, AAE11, EMB1467, AT5G37310, Prx37, AT3G03940, AT2G32785, ILP1, AT4G01671, AT2G33509, AT3G51670,
AT2G43160, AT5G14770, COL2, AT3G44955, UMAMIT40, AT4G11550, AT5G08680, AT1G20735, AT2G13450, AT2G28310, GLYI8, AT4G19730, LCR69, AGL71, AT2G18480, AT1G60060, RGLG2, AT4G36970, AT2G26730, SDN2, AT5G22930, AT2G37930, GR1, AT2G43445, CIB5,
UGT71C3, AT5G50780, ZFN3, AT3G22510, TY1, AT3G13672, iPGAM2, AATP1, AT5G03890, AT5G04500, HDG10, AT4G17245, AT3G44800, ADG1, AT4G28775, AT1G73400, AT4G34220, AT5G43830, RIP4, UBA1, AT2G07362, AT5G67630, AT1G19290, LP1, AT5G57130,
AT5G41908, AT3G15420, ANN6, AT3G58320, GGPS1, AT1G61840, RLK902, EXPA10, AT1G71060, GSTL1, AT1G05710, AT2G24513, SEOR1, AT5G42940, CWINV2, CRR4, RPK2, PAP20, AT3G55050, AT4G39675, AT3G62930, AT5G41612, TAF2, ORP4C, FAF3,
FUT2, ATCHX1, AT3G58420, AT2G29320, EB1B, RTFL2, AT1G63105, AT1G54440, AT5G10570, AT4G32020, LCR, AT4G17900, OCT5, AT3G21610, AT5G45745, AT2G27650, AT1G58410, AT1G12810, PTF1, AT3G52250, AT1G70782, ARAC9, AT2G43420, AT2G32315, UMAMIT20,
AT2G39790, MYB68, AT1G09812, AT1G23530, MBD9, ESC, AT2G38995, PRK1, AT4G09160, sks18, AT5G48360, AT5G47730, KRP6, XPB2, AT1G80810, AT5G09310, AT3G25240, AT2G40081, emb1129, SK41, AT5G46420, SKOR, SULTR1;3, NADP-ME4, AT2G34238,
AT2G14290, RIC6, MIR418, MGT6, CAD1, ALDH3H1, AT4G34840, CSY5, AT5G40020, AT4G22940, AGL20, XIP1, AT3G19460, AT2G27090, NSP1, AT5G01020, AT1G49170, AT2G31218, AT5G01170, FBS4, AT5G28010, AT4G26540, AT3G48420, SmD3, SCE1,
AREB3, AT4G05540, AT1G17360, AT5G60630, CP5, AT1G28570, XBCP3, AT1G27170, AT3G46110, BLH11, SDP6, AT5G12236, WNK5, AT2G17990, AT2G35736, AT1G15420, AT5G20810, AT5G57500, AT3G57500, LACS3, AT1G67340, XTH9, AT1G26761, HSF1, MLO10,
KCS14, PSK6, EXO70D1, AT1G31780, MUB1, NUP1, NAC105, AT1G58060, AT4G37110, AT3G08600, AT2G20597, AMY3, AT5G10040, AT3G15720, ATM, DAG2, MYB85, AT5G15520, AT1G03620, AT5G24155, POLGAMMA1, B120, SUA, emb2076, AT5G67040,
VPS46.2, TBL28, AT3G42850, AT1G65780, AT1G69790, AT1G52342, SEC8, AT2G44210, CRCK2, AT5G41620, AT5G56790, AGL65, UBC6, AT5G18160, AT2G44300, ADC2, SPX2, COL9, PRK5, AT5G57580, AT1G31258, PFD6, ARCK1, AT4G01960, AT1G02260
